# N-acetylglucosamine-6-phosphate deacetylase activity

Organism: Candida dubliniensis CD36
Source: Gene Ontology annotations
Aspect: molecular function
Evidence codes: IEA electronic annotation

Catalysis of the reaction: H2O + N-acetyl-D-glucosamine 6-phosphate = acetate + D-glucosamine 6-phosphate.

Genes annotated directly (1):
- DAC1 (Dac1p): enables, IEA

Identifier: GO:0008448
Parent terms: is a hydrolase activity, acting on carbon-nitrogen (but not peptide) bonds, in linear amides; is a deacetylase activity
